# Regulation of Phospholipase C-activating G Protein-Coupled Receptor Signaling Pathway (GO:1900736)

Organism: Homo sapiens
Source: Enrichr library GO Biological Process 2026
Set type: genes annotated to a Gene Ontology biological process
Resource: http://www.geneontology.org/

Genes (9):
F2, RGS2, NRXN1, CHGA, PRKD1, PKD2, GRP, INPP5A, BICD1
